Term: right ventricle (part 1 of 2)
Species: Rattus norvegicus
Database: TISSUES (Jensen lab), experiments channel; confidence from 1 to 5
Description: The lower right chamber of the heart that receives deoxygenated blood from the right atrium and pumps it under low pressure into the lungs via the pulmonary artery.
Identifier: BTO:0001630
Parent terms: part of heart ventricle
Aspect: BrendaTissueOBO

Genes annotated directly: confidence 1, Cardiac proteome (6402):
1700009N14Rikl, 2510039O18Rikl, 6430548M08Rikl, A0A096MK99_RAT, A0A0G2JVT8_RAT, A0A0G2JX36_RAT, A0A0G2JXB7_RAT, A0A0G2JY70_RAT, A0A0G2JY98_RAT, A0A0G2JZN1_RAT, A0A0G2JZV7_RAT, A0A0G2K099_RAT, A0A0G2K5D3_RAT, A2m, Aaas, Aadat, Aagab, Aak1, Aamdc, Aamp, Aars1, Aars2, Aarsd1, Aasdhppt, Aass,
Abat, Abca2, Abca8a, Abca9, Abcb10, Abcb4, Abcb5, Abcb6, Abcb7, Abcb8, Abcb9, Abcc1, Abcc3, Abcc4, Abcc8, Abcc9, Abcd1, Abcd3, Abce1, Abcf1, Abcf2, Abcf3, Abcg2, Abcg3l1, Abcg3l3,
Abhd1, Abhd10, Abhd11, Abhd12, Abhd14b, Abhd16a, Abhd18, Abhd4, Abhd5, Abhd6, Abi1, Abi3, Abi3bp, Abl1, Abl2, Ablim2, Ablim3, Abr, Abracl, Abraxas1, Abraxas2, Abtb1, Abtb2, Abtb3, Acaa1a,
Acaca, Acacb, Acad11, Acadsb, Acap2, Acap3, Acat2, Acat2l1, Acbd3, Acbd4, Acbd5, Acbd6, Accs, Ace, Ace2, Acin1, Acly, Acmsd, Acot11, Acot3, Acot7, Acot8, Acot9, Acox1, Acox3,
Acp1, Acp2, Acp6, Acsl3, Acsl4, Acsl5, Acsl6, Acsm3, Acss2, Acss3, Acta1, Actbl2, Actg2, Actl6a, Actn1, Actn3, Actr10, Actr1a, Actr1b, Actr2, Actr3, Actr3b, Acy3, Acyp1, Acyp2,
Ada, Adam10, Adam17, Adam19, Adam9, Adamts1, Adamtsl4, Adar, Adarb1, Adck1, Adck5, Adcy5, Adcy6, Add1, Add2, Add3, Adgrf5, Adgrl2, Adh4, Adhfe1, Adi1, Adipoq, Adissp, Adk, Adm,
Adnp, Adpgk, Adprh, Adprs, Adrm1, Adss2, Aebp1, Afap1, Afap1l1, Afap1l2, Afdn, Afg2a, Afg3l1, Agap1, Agfg1, Agk, Agmat, Ago1, Ago2, Ago3, Ago4, Agpat1, Agpat2, Agpat3, Agpat4,
Agpat5, Agps, Agrn, Agt, Agtpbp1, Agxt2, Ahctf1, Ahcy, Ahcyl1, Ahdc1, Ahnak2, Ahsa1, Ahsa2, Ahsp, Aida, Aif1, Aif1l, Aifm2, Aimp1, Aimp2, Aip, Airim, Ak6, Akap1, Akap10,
Akap11, Akap12, Akap13, Akap17a, Akap6, Akap7, Akap8, Akap8l, Akap9, Aknad1, Akr1a1, Akr1b10, Akr1b15, Akr1b7, Akr1c12, Akr1c12l1, Akr1c14, Akr1c3l1, Akr1e2, Akr7a2, Akr7a3, Akt1, Akt1s1, Akt2, Akt3,
Aktip, Alad, Alas1, Albfm1, Alcam, Aldh16a1, Aldh18a1-2, Aldh1a2, Aldh1a3, Aldh1a7, Aldh1b1, Aldh1l2, Aldh3a1, Aldh3a2, Aldh3b1, Aldh8a1, Aldoart2, Aldob, Aldoc, Alg11, Alg13, Alg14, Alg2, Alg5, Alkbh1,
Alkbh3, Alkbh7, Alox12, Alox15, Alox5, Alox5ap, Alpk2, Alpk3, Alpl, Alyref, Amacr, Ambp, Amd1, Amdhd2, Amfr, Ampd1, Ampd2, Ampd3, Amph, Amt, Amy1, Amz2, Anapc1, Anapc2, Anapc4,
Anapc5, Anapc7, Angel2, Angpt1, Angptl2, Angptl3, Ank1, Ank2, Ank3, Ankfy1, Ankh, Ankhd1, Ankib1, Ankle2, Ankmy2, Ankrd1, Ankrd13a, Ankrd17, Ankrd26, Ankrd28, Ankrd40, Ankrd44, Ankrd46, Ankrd50, Ankrd52,
Ankrd54, Anks1a, Anks1b, Ankub1, Ankzf1, Ano10, Ano6, Anp32a, Anp32b, Anp32e, Anpep, Antkmt, Antxr2, Anxa4, Anxa7, Anxa9, Aoc3, Aox1, Aox2, Aox4, Ap1ar, Ap1b1, Ap1g2, Ap1m1, Ap1s1,
Ap1s2, Ap2a1, Ap2a2, Ap2b1, Ap2m1, Ap2s1, Ap3b1, Ap3b2, Ap3d1, Ap3m1, Ap3m2, Ap3s1, Ap3s2, Ap4e1, Ap4s1, Apaf1, Apba1, Apba3, Apbb1, Apbb1ip, Apbb2, Apcs, Apeh, Apex1, Api5,
Apip, Aplp2, Apmap, Apoa2, Apob, Apobec2, Apoc1, Apoc2, Apoc3, Apoc4, Apoh, Apol11a, Apol7bl1, Apol9a, Apom, Apon, Apoo, App, Appl1, Appl2, Aqp1, Aqp7, Aqr, Ar, Araf,
Arap1, Arap3, Arb2a, Arcn1, Arf1, Arf2, Arf3, Arf4, Arf5, Arf6, Arfgap1, Arfgap2, Arfgap3, Arfgef1, Arfgef2, Arfip1, Arfip2, Arfrp1, Arg2, Arglu1, Arhgap1, Arhgap10, Arhgap12, Arhgap17, Arhgap18,
Arhgap21, Arhgap23, Arhgap24, Arhgap25, Arhgap26, Arhgap29, Arhgap31, Arhgap35, Arhgap44, Arhgap45, Arhgap5, Arhgdib, Arhgef1, Arhgef10, Arhgef10l, Arhgef11, Arhgef12, Arhgef15, Arhgef17, Arhgef18, Arhgef2, Arhgef37, Arhgef40, Arhgef6, Arhgef7,
Arid1a, Arid1b, Arih1, Arih2, Ark2n, Arl1, Arl10, Arl15, Arl16, Arl2, Arl2bp, Arl3, Arl6, Arl6ip1, Arl6ip5, Arl6ip6, Arl8a, Arl8b, Arln, Armc1, Armc10, Armc6, Armc8, Armcx3, Armh3,
Arpc1a, Arpc1b, Arpc2, Arpc3, Arpc4, Arpc5, Arpc5l, Arpin, Arpp19, Arrb1, Arrb2, Arsa, Arsb, Arsk, Arsl, Art1, Art3, Art4, Arvcf, As3mt, Asah1, Asap1, Asap2, Asb12, Asb13,
Asb2, Asb9, Ascc1, Ascc2, Ascc3, Asf1a, Ash1l, Ash2l, Asl, Asmtl, Asnsd1, Aspa, Asph, Aspn, Aspscr1, Asrgl1, Ass1, Atad1, Atad3a, Atat1, Ate1, Atf7, Atf7ip, Atg10, Atg101,
Atg12, Atg13, Atg16l1, Atg2a, Atg2b, Atg3, Atg4b, Atg5, Atg7, Atg9a, Atl1, Atl2, Atl3, Atm, Atox1, Atp11a, Atp11b, Atp11c, Atp12a, Atp13a1, Atp1a3, Atp1a4, Atp1b2, Atp1b3, Atp1b4,
Atp23, Atp2a1, Atp2a3, Atp2b1, Atp2b2, Atp2b3, Atp2b4, Atp2c1, Atp5if1, Atp5mc1, Atp6ap1, Atp6ap2, Atp6v0a1, Atp6v0a4, Atp6v0d1, Atp6v1a, Atp6v1b1, Atp6v1b2, Atp6v1c1, Atp6v1d, Atp6v1e1, Atp6v1f, Atp6v1g1, Atp6v1g2, Atp6v1h,
Atp7a, Atp7b, Atp8a1, Atp9a, Atp9b, Atpaf1, Atpaf2, Atpsckmt, Atrn, Atxn10, Atxn1l, Atxn2, Atxn2l, Atxn3, Atxn7, Aup1, Aven, Avil, Axl, Azgp1, B2m, B3gat3, B3glct, B4galt1, Babam1,
Babam2, Bacc1, Bag1, Bag2, Bag3, Bag5, Bag6, Bahcc1, Baiap2, Bak1, Banf1, Bank1, Bax, Baz1b, Bbs1, Bcam, Bcap29, Bcap31, Bcar1, Bcas2, Bcat1, Bccip, Bche, Bckdk, Bcl10,
Bcl2, Bcl2l13, Bcl6, Bcl7b, Bcl9l, Bcs1l, Bdh2, Becn1, Bet1, Bet1l, Bfar, Bgn, Bicd1, Bicd2, Bid, Bin1, Bin2, Bin3, Birc2, Birc6, Bkgd, Bles03, Blmh, Bloc1s1, Bloc1s2,
Bloc1s3, Bloc1s4, Bloc1s5, Bloc1s6, Bltp2, Bltp3a, Bltp3b, Blvra, Bmal1, Bmp10, Bmp2k, Bnip1, Bnip3, Bnip3l, Bod1, Bod1l1, Bola1, Bola2, Bola3, Bop1, Borcs5, Borcs6, Borcs7, Bpgm, Bpi,
Bpnt1, Braf, Brap, Brcc3, Brd3, Brd4, Bri3bp, Brix1, Brk1, Brox, Brpf1, Brpf3, Bsdc1, Bst1, Bst2, Btaf1, Btbd1, Btd, Btf3, Btf3l4, Btk, Btnl9, Bub3, Bud31, Bysl,
Bzw1, C10h17orf75, C10h5orf15, C11h3orf38, C12h12orf43, C13h1orf116, C13h2orf76, C16h10orf71, C17h5orf24, C18h18orf32, C18h5orf63, C19h19orf53, C19h1orf198, C1h11orf58, C1h15orf40, C1h19orf12, C1h19orf33, C1h19orf47, C1qa, C1qb, C1qbp, C1qc, C1qtnf3, C1qtnf7, C1qtnf9,
C1r, C1s, C2, C20h6orf136, C2cd2, C2cd5, C3h9orf78, C4a, C4bpa, C4bpb, C5, C5h1orf174, C5h1orf50, C6, C6h14orf180, C7, C7h19orf25, C7h8orf33, C7h8orf82, C8a, C8b, C8g, C8h15orf61, C9, C9h2orf69,
C9orf72, Ca14, Ca3, Ca4, Ca5b, Ca8, Cab39, Cab39l, Cacfd1, Cacna1c, Cacna2d1, Cacna2d2, Cacnb2, Cacnb3, Cacng6, Cacul1, Cacybp, Cad, Cadm1, Cadm2, Cadm3, Cadps, Calb1, Calcoco1, Calcrl,
Cald1, Calhm2, Calu, Camk1, Camk1d, Camk2b, Camk2d, Camk2g, Camlg, Camp, Camsap1, Camsap2, Camta2, Cand2, Cant1, Cap1, Capg, Capn1, Capn2, Capn5, Capn7, Caprin1, Capza1, Capza2, Capzb,
Card19, Card6, Carhsp1, Carm1, Carmil1, Carnmt1, Carns1, Cars1, Cars2, Casc3, Cask, Caskin2, Casp1, Casp2, Casp3, Casp6, Casp7, Casp8, Casp9, Cass4, Cast, Castor1, Castor2, Casz1, Cav2,
Cav3, Cavin3, Cbfb, Cbl, Cbr1, Cbr3, Cbr4, Cbx1, Cbx3, Cbx5, Cby2, Cc2d1a, Cc2d1b, Ccar1, Ccar2, Ccdc102a, Ccdc12, Ccdc124, Ccdc127, Ccdc134, Ccdc141, Ccdc150, Ccdc167, Ccdc186, Ccdc22,
Ccdc25, Ccdc28a, Ccdc43, Ccdc47, Ccdc50, Ccdc51, Ccdc6, Ccdc63, Ccdc69, Ccdc88a, Ccdc9, Ccdc90b, Ccdc91, Ccdc93, Ccdc97, Ccdc9b, Ccl9, Ccm2, Ccn2, Ccnd2, Ccnd3, Ccndbp1, Ccnk, Ccnt1, Ccny,
Ccpg1, Ccr1, Ccs, Ccser2, Cct6b, Ccz1, Cd109, Cd14, Cd151, Cd163, Cd1d1, Cd200, Cd226, Cd274, Cd276, Cd2ap, Cd2bp2, Cd300lg, Cd302, Cd34, Cd36l1, Cd38, Cd44, Cd47, Cd48,
Cd55, Cd59b, Cd5l, Cd68, Cd74, Cd81, Cd82, Cd9, Cd99, Cd99l2, Cdadc1, Cdan1, Cdc123, Cdc16, Cdc23, Cdc26, Cdc27, Cdc34, Cdc37, Cdc37l1, Cdc40, Cdc42, Cdc42bpa, Cdc42bpb, Cdc42ep1,
Cdc42ep4, Cdc42se2, Cdc50a, Cdc5l, Cdc73, Cdh1, Cdh11, Cdh16, Cdh19, Cdh5, Cdipt, Cdk11b, Cdk13, Cdk14, Cdk16, Cdk19, Cdk2, Cdk2ap1, Cdk4, Cdk5, Cdk5rap1, Cdk5rap3, Cdk6, Cdk9, Cdkn1b,
Cdkn2aip, Cdkn2c, Cdnf, Cdr2l, Cds2, Cdv3, Cebpzos, Celf1, Celf2, Cemip2, Cend1, Cenpe, Cenpf, Cenpv, Cep131, Cep170, Cep170b, Cep192, Cep43, Cep68, Cep83, Cep85, Cept1, Cers2, Cers4,
Cers5, Cert1, Ces1c, Ces1d, Ces2b, Cetn1, Cetn2, Cfap20, Cfap298, Cfap36, Cfap46, Cfap53, Cfap58, Cfap65, Cfap69, Cfb, Cfb-2, Cfd, Cfdp1, Cfh, Cfhr1, Cfhr2, Cfhr4, Cfi, Cfp,
Cggbp1, Cgn, Cgnl1, Cgref1, Champ1, Chchd1, Chchd10, Chchd2l2, Chchd4-ps1, Chchd5, Chchd6, Chchd7, Chd4, Chdh, Chek1, Cherp, Chid1, Chit1, Chkb, Chl1, Chm, Chmp1a, Chmp1b2, Chmp2a, Chmp2b,
Chmp3, Chmp4b, Chmp4bl1, Chmp5, Chmp6, Chmp7, Chn1, Chordc1, Chp1, Chpt1, Chrac1, Chrm2, Chtopl1, Chuk, Ciao1, Ciao2a, Ciao2b, Ciao3, Ciapin1, Cib1, Cibar1, Cic, Cidea, Cilk1, Cirbp,
Cisd2, Cisd3, Cited1, Ciz1, Ckap4, Ckap5, Ckmt1, Clasp1, Clasp2, Clcc1, Clcn3, Clcn7, Clec10a, Clec11a, Clec14a, Clec16a, Clec1b, Clec2g, Clec3b, Clec4f, Clic1, Clic2, Clic3, Clic5, Clint1,
Clip1, Clip2, Cln6, Clns1a, Clpb, Clpp, Clptm1, Clptm1l, Clpx, Clstn2, Clta, Cltb, Cltrn, Clu, Cluh, Clybl, Cma1, Cmas, Cmc1, Cmc2, Cmklr1, Cmpk1, Cmpk2, Cmtm1, Cmtm3,
Cmtm4, Cmtr1, Cmya5, Cnbp, Cndp1, Cndp2, Cnep1r1, Cnksr1, Cnksr2, Cnn1, Cnn2, Cnn3, Cnnm3, Cnnm4, Cnot1, Cnot10, Cnot11, Cnot12, Cnot2, Cnot3, Cnot4, Cnot7, Cnot9, Cnp, Cnpy2,
Cnpy3, Cnpy4, Cnrip1, Cnst, Cntfr, Cntn1, Cntnap1, Coa3, Coa4, Coa5, Coa7, Coa8, Coasy, Cobl, Cobll1, Cog1, Cog2, Cog3, Cog4, Cog5, Cog6, Cog7, Cog8, Col14a1, Col15a1,
Col18a1, Col1a1, Col1a2, Col2a1, Col3a1, Col4a2, Col4a5, Col5a2, Col6a1, Col6a2, Col6a6, Colec12, Colgalt1, Commd1, Commd10, Commd2, Commd3, Commd4, Commd5, Commd6, Commd7, Commd8, Commd9, Comt, Comtd1,
Copa, Copb1, Copb2, Cope, Copg1, Copg2, Coprs, Cops2, Cops3, Cops4, Cops5, Cops6, Cops7a, Cops7b, Cops8, Cops9, Copz1, Copz2, Coq10a, Coq10b, Coq2, Coq4, Coq7, Coq8b, Corin,
Coro1a, Coro1b, Coro1c, Coro6, Coro7, Coro7-2, Cotl1, Cox10, Cox11, Cox14, Cox15, Cox16, Cox17, Cox18, Cox19, Cox20, Cox6a1, Cox6a2, Cox7a1, Cox7a2l, Cox7b, Cox7c, Cox8b, Coxfa4l2, Cpa3,
Cpb2, Cpd, Cpe, Cpeb2, Cpeb4, Cplx2, Cpn1, Cpn2, Cpne2, Cpne3, Cpne6, Cpne7, Cpne8, Cpox, Cpped1, Cpq, Cpsf1, Cpsf2, Cpsf3, Cpsf4, Cpsf6, Cpsf7, Cpt1a, Cpxm1, Cr1l,
Crabp2, Cradd, Crbn, Creb1, Crebbp, Creg1, Creld1, Creld2, Crip1, Crk, Crkl, Crlf3, Crls1, Crmp1, Crnkl1, Crocc, Crot, Crp, Crppa, Crtc1, Crtc2, Crybb1, Crybg3, Cryl1, Crym,
Cryz, Cryzl1, Csad, Csdc2, Csde1, Cse1l, Csf1r, Csgalnact2, Csk, Csn1s1, Csnk1a1, Csnk1d, Csnk1e, Csnk1g3, Csnk2a1, Csnk2a2, Csnk2b, Cspg4, Csrp1, Csrp2, Cst3, Cstb, Cstf1, Cstf2, Cstf2t,
Ctbp1, Ctbp2, Ctbs, Ctc1, Ctcf, Ctdp1, Ctdsp1, Ctdspl2, Ctf1, Cth, Ctif, Ctla2a, Ctnna2, Ctnna3, Ctnnal1, Ctnnb1, Ctnnbl1, Ctnnd1, Ctps1, Ctps2, Ctr9, Ctsa, Ctsb, Ctsc, Ctsf,
Ctsh, Ctsl, Ctss, Ctsz, Cttn-2, Cttnbp2nl, Cubn, Cuedc1, Cul1, Cul2, Cul3, Cul4a, Cul4b, Cul5, Cul7, Cul9, Cuta, Cutc, Cux1, Cwc15, Cwc22, Cwc27, Cwf19l1, Cx3cl1, Cxadr,
Cxhxorf38, Cyb561d2, Cyb5a, Cyb5b, Cyb5r1, Cyb5r4, Cyba, Cybb, Cybc1, Cyfip1, Cygb, Cyld, Cyp20a1, Cyp27a1, Cyp2c23, Cyp2d4, Cyp2t1, Cyp4a2, Cyp4b1, Cyp4f5, Cyp4f6, Cyp4v3, Cyp51, Cyria, Cyrib,
Cyth1, Czib, D2hgdh, D3ZA49_RAT, D3ZAS1_RAT, D3ZBB2_RAT, D3ZC89_RAT, D3ZDY6_RAT, D3ZEN2_RAT, D3ZFF8_RAT, D3ZHM9_RAT, D3ZL40_RAT, D3ZME3_RAT, D3ZNM1_RAT, D3ZP59_RAT, D3ZPV5_RAT, D3ZSF9_RAT, D3ZU48_RAT, D3ZX87_RAT, D3ZZ08_RAT, D4A1Q0_RAT, D4A201_RAT, D4ACR1_RAT, D4AE02_RAT, Daam1,
Dab2, Dab2ip, Dach2, Dad1, Dag1, Daglb, Dao, Dap, Dap3, Dapk2, Dapk3, Dars1, Dars2, Dazap1, Dbh, Dbn1, Dbndd2, Dbnl, Dbr1, Dcaf1, Dcaf11, Dcaf13, Dcaf5, Dcaf6, Dcaf7,
Dcaf8, Dcakd, Dcbld2, Dchs1, Dcp1a, Dcph1, Dcps, Dctn1, Dctn2, Dctn3, Dctn4, Dctn5, Dctn6, Dcun1d1, Dcun1d2-2, Dcun1d3, Dcxr, Ddah2, Ddc, Ddhd1, Ddhd2, Ddi2, Ddo, Ddost, Ddr2,
Ddrgk1, Ddx1, Ddx17, Ddx18, Ddx19a, Ddx20, Ddx21, Ddx23, Ddx25, Ddx28, Ddx39a, Ddx39b, Ddx3x, Ddx3y, Ddx41, Ddx42, Ddx46, Ddx47, Ddx5, Ddx50, Ddx6, Degs1, Dek, Dennd10, Dennd1a,
Dennd1b, Dennd2b, Dennd3, Dennd4b, Dennd4c, Dennd5a, Dennd5b, Denr, Deptor, Dera, Derl1, Deup1, Dffa, Dffb, Dgat1, Dgka, Dgkd, Dgkh, Dgkz, Dguok, Dhcr24, Dhfr, Dhodh, Dhps, Dhrs1,
Dhrs11, Dhrs13, Dhrs3, Dhrs7, Dhrs7b, Dhrs7c, Dhrs7l1, Dhrs9, Dhrsx, Dhtkd1, Dhx15, Dhx16, Dhx29, Dhx30, Dhx32, Dhx36, Dhx38, Dhx57, Dhx58, Dhx8, Dhx9, Diablo, Diaph1, Diaph2, Dido1,
Dimt1, Dip2a, Dip2b, Dip2c, Dipk2a, Dis3, Dis3l2, Dkc1, Dkk3, Dlg1, Dlg2, Dlgap4, Dmac1, Dmac2, Dmac2l, Dmap1, Dmgdh, Dmpk, Dmtn, Dmxl1, Dmxl2, Dnaaf10, Dnaaf5, Dnah6, Dnaja1,
Dnaja2, Dnaja3, Dnaja4, Dnajb1, Dnajb11, Dnajb12, Dnajb2, Dnajb4, Dnajb5, Dnajb6, Dnajc1, Dnajc10, Dnajc11, Dnajc13, Dnajc15, Dnajc16, Dnajc17, Dnajc19, Dnajc2, Dnajc21, Dnajc25, Dnajc28, Dnajc3, Dnajc30, Dnajc4,
Dnajc5, Dnajc7, Dnajc8, Dnajc9, Dnal1, Dnase1l1, Dnase2, Dnlz, Dnm1, Dnm2, Dnm3, Dnmbp, Dnmt1, Dnph1, Dnttip2, Dock1, Dock11, Dock5, Dock6, Dock7, Dock8, Dock9, Dohh, Dok7, Dpagt1,
Dpep1, Dpep2, Dpf2, Dpf3, Dph1, Dph2, Dph5, Dph6, Dpm1, Dpm3, Dpp3, Dpp4, Dpp7, Dpp8, Dpp9, Dpt, Dpy19l1, Dpy30, Dpyd, Dpysl3, Dpysl5, Dr1, Drap1, Drc9, Drg1,
Drg2, Dsc2, Dsg2, Dst, Dstl1, Dstyk, Dtd1, Dtd2, Dtna, Dtnb, Dtnbp1, Dtx3l, Dtymk, Dus3l, Dus4l, Dusp12, Dusp19, Dusp22, Dusp23, Dusp28, Dusp3, Dut, Dvl3, Dym, Dync1i2,
Dync1li1, Dync1li2, Dync2h1, Dync2i2, Dynll1, Dynll2, Dynlrb1, Dynlt1, Dynlt3, Dyrk1a, Dyrk1b, Dyrk2, E2f4, E4f1, E9PSU8_RAT, E9PU78_RAT, Ears2, Ebag9, Ebf3, Ebpl, Ece1, Echdc1, Echdc2, Echdc3, Ecm1,
Ecpas, Ecscr, Ecsit, Edc3, Edc4, Edem3, Edf1, Ednra, Eea1, Eef1akmt1, Eef1b2, Eef1e1, Eef2k, Eefsec, Eepd1, Efemp1, Efemp2, Efhd1, Efhd2, Efl1, Efnb1, Efnb3, Efr3a, Eftud2, Egflam,
Egfr, Egln1, Ehbp1, Ehbp1l1, Ehd3, Ehhadh, Ehmt2, Ei24, Eif1, Eif1a, Eif1ad, Eif1ax, Eif1b, Eif2a, Eif2ak2, Eif2b1, Eif2b2, Eif2b3, Eif2b4, Eif2b5, Eif2d, Eif2s1, Eif2s2, Eif2s3, Eif3b,
Eif3c, Eif3d, Eif3el1, Eif3f, Eif3g, Eif3i, Eif3j, Eif3k, Eif3l, Eif3m, Eif4a1, Eif4a3, Eif4b, Eif4e, Eif4e3, Eif4ebp1, Eif4ebp2, Eif4enif1, Eif4g1, Eif4g2, Eif4g3, Eif4h, Eif5, Eif5b, Eif6,
Eipr1, Elac2, Elavl1, Elmo1, Elmo2, Elmod2, Eln, Eloa, Elob, Eloc, Elovl1, Elp1, Elp2, Elp3, Elp4-ps1, Elp5, Elp6, Emb, Emc1, Emc10, Emc2, Emc3, Emc4, Emc6, Emc7,
Emc8, Emd, Emg1, Emilin1, Emilin2, Eml1, Eml2, Eml3, Eml4, Enah, Endod1, Eng, Engase, Eno2, Enoph1, Enpep, Enpp1, Enpp3, Enpp4, Ensa, ENSRNOP00000041638, ENSRNOP00000048585, ENSRNOP00000051312, ENSRNOP00000057113, ENSRNOP00000057378,
ENSRNOP00000060200, ENSRNOP00000066652, ENSRNOP00000066904, ENSRNOP00000067532, ENSRNOP00000067859, ENSRNOP00000070960, ENSRNOP00000071322, Entpd1, Entpd2, Entpd5, Entpd6, Entrep1, Eny2, Eogt, Ep400, Epb41, Epb41l1, Epb41l2, Epb41l3, Epb42, Epdr1, Epha2, Epha4, Epha5, Ephb4,
Ephx1, Epm2a, Epm2aip1, Epn1, Epn2, Epn3, Eps15, Eps15l1, Eps8, Eral1, Erap1, Erbin, Erc1, Erc2, Ercc2, Erg, Ergic1, Ergic3, Erh, Eri3, Erlec1, Erlin1, Erlin2, Ermp1, Ero1a,
Ero1b, Erp29, Erp44, Esam, Esrra, Esrrg, Esyt1, Esyt2, Etf1, Etfbkmt, Etfrf1, Ethe1, Etl4, Eva1a, Eva1b, Evi2b, Evi5, Evi5l, Evl, Evpl, Ewsr1, Exd2, Exoc1, Exoc2, Exoc3,
Exoc3l4, Exoc4, Exoc5, Exoc6, Exoc6b, Exoc7, Exoc8, Exog, Exosc1, Exosc10, Exosc2, Exosc3, Exosc4, Exosc5, Exosc6, Exosc7, Exosc9, Ext2, Extl3, Ezr, F10, F11, F11r, F12, F13a1,
F13b, F1LT30_RAT, F1LTY5_RAT, F1LU03_RAT, F1LU15_RAT, F1LUV3_RAT, F1LVN3_RAT, F1LWD0_RAT, F1LWK7_RAT, F1LXY6_RAT, F1LYI5_RAT, F1LZ11_RAT, F1LZY6_RAT, F1M195_RAT, F1M1P0_RAT, F1M265_RAT, F1M2N4_RAT, F1M3U4_RAT, F1M3X3_RAT, F1M3Y3_RAT, F1M4R1_RAT, F1M5L5_RAT, F1M5X4_RAT, F1M663_RAT, F1M706_RAT,
F1M7L9_RAT, F1M861_RAT, F1M8P6_RAT, F1M9V3_RAT, F1MAS3_RAT, F2, F5, F8a1, F9, Faahl, Faap100, Fabp5, Fadd, Fads2, Fads3, Fads6, Faf1, Faf2, Fah, Fahd1, Faim, Fam107b, Fam110b, Fam114a1, Fam120a,
Fam120b, Fam120c, Fam131a, Fam13c, Fam151a, Fam169a, Fam171a1, Fam177a1, Fam185a, Fam20b, Fam219b, Fam234b, Fam241b-ps1, Fam3a, Fam3c, Fam50a, Fam53c, Fam76b, Fam89b, Fam91a1, Fam98a, Fam98c, Far1, Farp1, Farp2,
Fars2, Farsa, Farsb, Fasn, Fastk, Fastkd2, Fat1, Fbl, Fblim1, Fbll1, Fbln1, Fbln2, Fbln5, Fbn1, Fbn2, Fbp1, Fbp2, Fbxl17, Fbxl20, Fbxl22, Fbxl4, Fbxl8, Fbxo22, Fbxo3, Fbxo30,
Fbxo38, Fbxo4, Fbxo40, Fbxo6, Fbxo7, Fbxw11, Fbxw17, Fbxw2, Fbxw5, Fcamr, Fcer1g, Fcgrt, Fcho2, Fcna, Fcsk, Fdft1, Fdps, Fdx1, Fdx2, Fdxr, Fech, Fem1a, Fem1c, Fen1, Fer,
Fer1l5, Fermt3, Fez2, Fgd5, Fgf1, Fgf12, Fgf13, Fgfr1op2, Fggy, Fgl2, Fhip1b, Fhip2a, Fhip2b, Fhl3, Fhod1, Fhod3, Fig4, Filip1, Filip1l, Fip1l1, Fis1, Fitm1, Fitm2, Fkbp10, Fkbp14,
Fkbp15, Fkbp1a, Fkbp1b, Fkbp2, Fkbp3, Fkbp4, Fkbp5, Fkbp7, Fkbp8, Fkbp9, Flad1, Flcn, Flii, Flnb, Flot1, Flot2, Fmc1, Fmnl1, Fmnl3, Fmo1, Fmo3, Fmo4, Fmod, Fmr1, Fn1,
Fn3k, Fn3krp, Fnbp1, Fnbp1l, Fnbp4, Fndc1, Fndc3a, Fndc3b, Fnta, Fntb, Focad, Foxj2, Foxj3, Foxk1, Foxo1, Foxo3, Foxred1, Fpgt, Fras1, Frg1, Frmd4b, Frmd5, Frmd8, Fry, Fryl,
Fsd1l, Fsd2, Fstl1, Fth1, Fto, Fubp1, Fubp3, Fuca1, Fuca2, Fundc1, Fundc2, Fuom, Furin, Fus, Fut8, Fxn, Fxr1, Fxr2, Fxyd1, Fxyd2, Fxyd6, Fyb1, Fyb2, Fyco1, Fyn,
Fyttd1, G3bp1, G3bp2, G3V9J1_RAT, G4, G6pd, Gaa, Gab1, Gab2, Gabarap, Gabarapl1, Gabpa, Gabpb1, Gabpb2, Gadd45gip1, Gak, Gale, Galk1, Galk2, Galm, Galns, Galnt1, Galnt18, Galnt2, Galt,
Gamt, Gan, Ganab, Ganc, Gap43, Gapdhs, Gapvd1, Gar1, Gars1, Gart, Gas1, Gas6, Gas7, Gask1b, Gata6, Gatad2a, Gatad2b, Gatb, Gatc, Gatd1, Gatm, Gba1, Gba2, Gba3, Gbe1,
Gbf1, Gbp1, Gbp2, Gbp5, Gbp6, Gbp7, Gca, Gcat, Gcc1, Gcc2, Gclc, Gclm, Gcn1, Gcsh, Gdap2, Gde1, Gdpd1, Gemin5, Get1, Get3, Get4, Gfer, Gfm2, Gfod1, Gfpt1,
Gfpt2, Gfra2, Gfus, Gga1, Gga2, Gga3, Ggact, Ggct, Ggcx, Ggh, Ggps1, Ggt1, Ghdc, Ghitm, Ghr, Gid8, Gigyf1, Gigyf2, Gimap1, Gimap4, Gimap7, Gimap8, Gimap9, Gipc1, Gipc2,
Gipc3, Git1, Git2, Gja1, Gk, Gkap1, Gla, Glb1, Glg1, Glipr2, Glod4, Glod5, Glrx, Glrx2, Glrx3, Glrx5, Gls, Gls2, Gltp, Glul, Glyat, Glycam1, Glyctk, Glyr1, Gm2a,
Gmds, Gmfb, Gmfg, Gmppa, Gmppb, Gmpr2, Gmps, Gna11, Gna12, Gna13, Gnai1, Gnai3, Gnal, Gnao1, Gnaq, Gnas-2, Gnaz, Gnb1, Gnb2, Gnb3, Gnb4, Gnb5, Gne, Gng10, Gng11,
Gng12, Gng2, Gng3, Gngt2, Gnl1, Gnl3, Gnl3l, Gnpat, Gnpda1, Gnpda2, Gnpnat1, Gns, Golga1, Golga2, Golga3, Golga4, Golga5, Golga7, Golgb1, Golim4, Golm1, Golph3, Golph3l, Golt1b, Gon7,
Gopc, Gorasp1, Gorasp2, Gosr1, Gosr2, Gp1ba, Gp1bb, Gp5, Gp9, Gpaa1, Gpalpp1, Gpam, Gpat3, Gpat4, Gpatch11, Gpc1, Gpc4, Gpc6, Gpcpd1, Gpd1l, Gpd2, Gphn, Gphra, Gpihbp1, Gpkow,
Gpld1, Gpm6a, Gpn1, Gpr107, Gpr108, Gpr83, Gprc5b, Gprin3, Gps1, Gpsm1, Gpsm3, Gpt, Gpx4, Gpx6, Gpx7, Gpx8, Gramd2b, Gramd4, Grb10, Grb14, Grb2, Grcc10, Grhpr, Gria3, Gripap1,
Grk2, Grk4, Grk6, Grn, Grsf1, Grwd1, Gsdmd, Gsk3a, Gsk3b, Gsn, Gspt1, Gsr, Gss, Gsta1, Gsta2, Gsta4, Gsta5, Gsta6, Gstm1, Gstm2, Gstm3, Gstm4, Gsto1, Gstt1, Gstt2,
Gstt3, Gstz1, Gtf2a1, Gtf2a2, Gtf2b, Gtf2e2, Gtf2f1, Gtf2f2, Gtf2i, Gtf3c1, Gtf3c2, Gtf3c3, Gtf3c4, Gtf3c5, Gtpbp1, Gtpbp10, Gtpbp3, Gtpbp4, Gtpbp6, Gtpbp8, Gucy1a1, Gucy1a2, Gucy1b1, Guf1, Guk1,
Gulp1, Gusb, Gxylt1, Gyg1, Gypc, Gys2, Gzmf, H1f1, H1f10, H1f5, H2ac12, H2ax, H2az2, H2bc27, H2bc9, H3c1-2, H4f3, H6pd, Haao, Habp4, Hacd1, Hacd2, Hacd3, Hacl1, Hacl2,
Hagh, Hamp, Hapln1, Hars1, Hars2, Hat1, Hax1, Hba-a2, Hbe1, Hbe2, Hbq1b, Hbs1l, Hccs, Hcfc1, Hcfc2, Hcls1, Hcn4, Hdac1, Hdac2, Hdac3, Hdac4, Hdac5, Hdac6-2, Hddc2, Hddc3,
Hdgf, Hdgfl2, Hdgfl3, Hdhd2, Hdhd3, Hdhd5, Hdlbp, Hdlbpl2, Heatr3, Heatr5a, Heatr5b, Heatr6, Hebp1, Hebp2, Hectd1, Hectd3, Hectd4, Heg1, Helb, Hemk2, Heph, Hephl1, Herc1, Herc2, Herc3,
Herc4, Herpud1, Hexa, Hexb, Hexim1, Hgd, Hgfac, Hgh1, Hgs, Hgsnat, Hhatl, Hic1, Hid1, Hif1an, Higd1a, Higd1c, Higd2a, Hikeshi, Hint3, Hip1, Hip1r, Hlcs, Hm13, Hmbs, Hmg20a,
Hmga1, Hmgb2-2, Hmgb3-2, Hmgcl, Hmgcs1, Hmgcs2, Hmgn1, Hmgn2, Hmgn3, Hmgn5, Hmox1, Hmox2, Hnmt, Hnrnpa0, Hnrnpa1, Hnrnpab, Hnrnpc, Hnrnpd, Hnrnpdl, Hnrnpf, Hnrnph1, Hnrnph2, Hnrnph3, Hnrnpl, Hnrnpll,
Hnrnpm, Hnrnpr, Hnrnpul1, Hnrnpul2, Hoga1, Homer1, Homer2, Homer3, Hook1, Hopx, Hoxb5, Hp1bp3, Hpcal1, Hpd, Hps6, Hras, Hs1bp3, Hsbp1, Hscb, Hsd11b1, Hsd17b11, Hsd17b12, Hsd17b8, Hsdl1, Hspa12a,
Hspa12b, Hspa13, Hspa14, Hspa1a, Hspa2, Hspa4l, Hspb3, Hspb7, Hspb8, Hspbp1, Hsph1, Htatip2, Htatsf1, Htra1, Htra2, Htra3, Htt, Huwe1, HVR01_RAT, Hyal2, Hycc1, Hyi, Hykk, Hyou1, Hypk,
Iah1, Iars1, Iars2, Iba57, Ica1, Icam1, Icam2, Ice1, Icmt, Icoslg, Ide, Idi1, Idua, Ifgga2l1, Ifi35, Ifi47, Ifih1, Ifit1, Ifit1bl, Ifit2, Ifit3, Ifitm1, Ifitm2, Ifitm3, Ifngr1,
Ifnl3, Ift140, Ift25, Ift27, Igbp1, Igf1, Igf1r, Igf2r, Igfals, Igfbp3, Igfbp4, Igfbp5, Igfbp7, Igh-6, Ighm, Ighmbp2, Igkvl15, Igsf1, Igsf3, Igsf8, Igtp, Ikbip, Ikbkb, Ikbkg, Il16,
Il1rap, Il33, Il4r, Il6st, Ilf2, Ilf3, Ilkap, Ilrun, Immp1l, Impa1, Impa2, Impact, Impdh1, Impdh2, Ina, Inf2, Inhca, Inip, Inka1, Inmt, Inpp1, Inpp4a, Inpp4b, Inpp5a, Inpp5d,
Inpp5f, Inpp5j, Inpp5k, Inppl1, Insr, Ints11, Ints12, Ints13, Ints14, Ints3, Ints4, Ints5, Ints6, Ints7, Ints9, Ipo11, Ipo13, Ipo4, Ipo5, Ipo7, Ipo9, Iqcb1, Iqgap2, Iqsec1, Irag1,
Irak1, Ireb2, Irf2bp1, Irf2bp2, Irf2bpl, Irf3, Irf9, Irgm, Irgq, Irs1, Isca1, Isca2, Iscu, Isg15, Islr, Isoc1, Isoc2a, Isoc2b, Ist1, Isy1, Isyna1, Itch, Itfg1, Itfg2, Itga1,
Itga2b, Itga3, Itga5, Itga6, Itga7, Itga9, Itgad, Itgal, Itgav, Itgb1bp1, Itgb1bp2, Itgb2, Itgb3, Itgb4, Itih1, Itih2, Itih3, Itm2b, Itm2c, Itpa, Itpkb, Itpr1, Itpr2, Itpr3, Itsn1,
Itsn2, Ivns1abp, Iws1, Jagn1, Jak1, Jak2, Jam2, Jam3, Jcad, Jchain, Jmjd1c, Jmjd7, Jmy, Josd2, Jph1, Jph2, Jpt1, Jpt2, Jun, Jund, KACB_RAT, Kalrn, Kank1, Kank2, Kank3,
Kars1, Kbtbd2, Kcmf1, Kcnip2, Kcnip3, Kcnj11, Kcnj2, Kcnj3, Kcnj5, Kcnj8, Kcnq1, Kctd10, Kctd12b, Kdm1a, Kdm3b, Kdm8, Kdsr, Keap1, Khdc4, Khdrbs1, Khdrbs3, Khk, Khnyn, Khsrp, Kiaa0319l,
Kiaa0930, Kiaa1191, Kidins220, Kif13a, Kif13b, Kif16b, Kif1b, Kif1c, Kif21a, Kif2a, Kif3a, Kif3b, Kif5c, Kifap3, Kifbp, Kitlg, Klc1, Klc2, Klc4, Klhdc7a, Klhdc8b, Klhl13, Klhl22, Klhl24, Klhl31,
Klhl40, Klhl41, Klhl7, Klhl9, Klkb1, Kmt2d, Kng1, Kpna1, Kpna2, Kpna3, Kpna4, Kpna5, Kpna6, Kptn, Kras, Krit1, Krt18, Krt19, Krt222, Krt28, Krt7, Krt8, Krt83, Krtcap2, Ktn1,
Kyat1, Kyat3, L1cam, L2hgdh, L3hypdh, Lacc1, Lactb, Lactb2, Lage3, Lama4, Lama5, Lamp1, Lamp2, Lamtor1, Lamtor2, Lamtor3, Lamtor4, Lamtor5, Lancl1, Lancl2, Larp1, Larp1b, Larp4, Larp4b, Larp7,
Lars1, Lars2, Las1l, Lasp1, Lbh, Lbp, Lbr, Lcat, Lclat1, Lcmt1, Lcp1, Lcp2, Ldaf1, Ldhd, Ldlrap1, Lemd2, Lemd3, Leo1, Letmd1, Lgals3, Lgals3bp, Lgals5, Lgals8, Lgals9, Lgalsl,
Lgmn, Lhfpl2, Lhpp, Lias, Lifr, Lig4, Lima1, Limch1, Limd1, Lims1, Lims2, Lin28b, Lin7c, Lipa, Lipe, Lipt1, Lipt2, Lix1l, Llgl1, Llgl2, Lman1, Lman2, Lmbrd1, Lmbrd2, Lmcd1,
Lmf1, Lmf2, Lmnb2, Lmo7, Lmod2, Lmtk2, Lnpep-2, Lnpk, Lnx2, LOC100360087, LOC100360095, LOC100909593, LOC100909833, LOC100910336, LOC100910934, LOC100910990-2, LOC100911110, LOC100911361, LOC100911363, LOC100911374, LOC100911750, LOC100912030, LOC100912375, LOC100912416, LOC102546963,
LOC102555086, LOC102555377, LOC102555453-2, LOC103689956, LOC103689964, LOC103690022, LOC108348326, LOC259246-2, LOC684762-5, Lonp2, Loxhd1, Lpar1, Lpcat1, Lpcat3, Lpgat1, Lpin1, Lpl, Lpp, Lrba, Lrch1, Lrch3, Lrch4, Lrg1, Lrig1, Lrp1,
Lrp2, Lrpap1, Lrrc1, Lrrc10, Lrrc14b, Lrrc17, Lrrc20, Lrrc32, Lrrc40, Lrrc46, Lrrc47, Lrrc4b, Lrrc57, Lrrc58, Lrrc59, Lrrc7, Lrrc8a, Lrrc8c, Lrrc8d, Lrrfip1, Lrrfip2, Lrrk2, Lrrn1, Lrrn4, Lrsam1,
Lsamp, Lsg1, Lsm1, Lsm12, Lsm14a, Lsm14b, Lsm2, Lsm3, Lsm4, Lsm5, Lsm6, Lsm8, Lsmem1, Lsp1, Lta4h, Ltbp1, Ltbp3, Ltbp4, Ltn1, Luc7l1, Luc7l2, Luc7l3, Luzp1, Lxn, Ly6c,
Ly6g6f, Lyn, Lypla1, Lypla2, Lyrm1, Lyrm2, Lyrm4, Lyrm7, Lyrm9, Lysmd1, Lysmd2, Lysmd3, Lyve1, Lyz2, Lzic, Lztfl1, Lzts1, M0R3M3_RAT, M0R3X7_RAT, M0R4X3_RAT, M0R4Z4_RAT, M0R692_RAT, M0R6W5_RAT, M0R789_RAT, M0R9U2_RAT,
M0RA79_RAT, M0RAD8_RAT, M0RAR2_RAT, M0RBD5_RAT, M0RBK4_RAT, M0RBP7_RAT, M0RCU0_RAT, Macf1, Maco1, Macroh2a1, Mad1l1, Mad2l1, Maea, Maf1, Maged1, Maged2, Magi1, Magi3, Magoh, Magt1, Maip1, Mak16, Malsu1, Man1a1, Man1a2,
Man1c1, Man2a1, Man2a2, Man2b1, Man2c1, Manba, Manbal, Manf, Maob, Map1a, Map1b, Map1lc3a, Map1lc3b, Map1s, Map2k1, Map2k2, Map2k4, Map2k6, Map3k2, Map3k20, Map3k5, Map3k7, Map4k2, Map4k4, Map4k5,
Map6, Map7, Map7d1, Mapda, Mapk1, Mapk12, Mapk14, Mapk15, Mapk1ip1l, Mapk3, Mapk7, Mapk8, Mapk8ip3, Mapk9, Mapkap1, Mapkapk2, Mapkapk3, Mapre1, Mapre3, Mapt, Marchf5, Marcks, Mark1, Mark2, Mark3,
Mars1, Mars2-2, Masp1, Masp2, Mast2, Mast4, Mat2a, Mat2b, Matn2, Matr3, Mavs, Mbd2, Mbd3, Mbl1, Mbl2, Mblac2, Mbnl1, Mbnl2, Mboat7, Mbp, Mcam, Mcat, Mcc, Mcee, Mcf2l,
Mcfd2, Mcm10, Mcm2, Mcm3, Mcm3ap, Mcm6, Mcm7, Mcmbp, Mcpt1l1, Mcrip1, Mcrip2, Mcts1, Mcu, Mcur1, Mdk, Mdn1, Mdp1, Me1, Me2, Mea1, Mecp2, Mecr, Med1, Med11, Med12,
Med14, Med20, Med23, Med29, Med4, Med9, Mef2a, Mef2c, Mef2d, Meis1, Memo1, Mep1a, Mep1b, Mepce, Mesd, Metap1, Metap1d, Metap2, Mettl14, Mettl15, Mettl16, Mettl17, Mettl22, Mettl26, Mettl27,
Mettl2a, Mettl3, Mettl5, Mettl9, Mfap1a, Mfap2, Mfap4, Mfap5, Mff, Mfge8, Mfn1, Mfn2, Mfsd1, Mfsd6, Mgam, Mgat2, MGC94199-2, Mgll, Mgme1, Mgmt, Mgp, Mgrn1, Mgst1, Mgst3, Mia2,
Mia3, Mib1, Mib2, Mical1, Mical2, Mical3, Micall1, Micos10, Micu1, Micu2, Micu3, Mid1, Mideas, Mief1, Mief2, Mien1, Mier1, Mif4gd, Miga2, Mims1, Mims2, Mindy1, Mindy2, Mink1, Minpp1,
Mios, Miox, Mipep, Miso1, Mitd1, Mix23, Mkln1, Mknk1, Mkrn2, Mlec, Mlf1, Mlf2, Mlh1, Mlip, Mlkl, Mlst8, Mlx, Mmaa, Mmab, Mme, Mmgt1, Mmp2, Mmrn1, Mmrn2, Mms19,
Mnat1, Mnda, Mnmip1, Mob1a, Mob2, Mob4, Mocs1, Mocs2, Mocs3, Mogs, Mon1a, Mon2, Morc2, Morc3, Morf4l1, Mospd1l1, Mospd2, Mov10, Mpc1, Mpdu1, Mpdz, Mphosph6, Mpi, Mpig6b, Mpo,
Mpp2, Mpp7, Mpped2, Mprip, Mpv17, Mpz, Mpzl1, Mras, Mrc1, Mrc2, Mre11, Mrgbp, Mri1, Mrm2, Mrm3, Mroh1, Mrpl1, Mrpl10, Mrpl11, Mrpl12, Mrpl13, Mrpl14, Mrpl15, Mrpl16, Mrpl17,
Mrpl18, Mrpl19, Mrpl2, Mrpl20, Mrpl21, Mrpl22, Mrpl23, Mrpl24, Mrpl27, Mrpl28, Mrpl3, Mrpl30, Mrpl32, Mrpl33, Mrpl34, Mrpl35, Mrpl37, Mrpl38, Mrpl39, Mrpl4, Mrpl40, Mrpl41, Mrpl42, Mrpl43, Mrpl44,
Mrpl45, Mrpl46, Mrpl47, Mrpl48, Mrpl49, Mrpl50, Mrpl51, Mrpl52, Mrpl53, Mrpl54, Mrpl55, Mrpl57, Mrpl58, Mrpl9, Mrps10, Mrps11, Mrps12, Mrps14, Mrps15, Mrps16, Mrps17, Mrps18a, Mrps18b, Mrps18c, Mrps2,
Mrps21, Mrps22, Mrps23, Mrps24, Mrps25, Mrps26, Mrps27, Mrps28, Mrps30, Mrps31, Mrps33, Mrps34, Mrps35, Mrps5, Mrps6, Mrps7, Mrps9, Mrrf, Mrs2, Mrto4, Ms4a6bl1, Msantd4, Msh2, Msh6, Msi2,
Msln, Msmo1, Msra, Msrb2, Msrb3, Mst1, Mst1r, Msto1, mt-Atp6, mt-Atp8, mt-Co1, mt-Co3, mt-Cytb, mt-Nd1, mt-Nd2, mt-Nd3, mt-Nd4, mt-Nd5, Mt1a, Mta1, Mta2, Mta3, Mtap, Mtarc2, Mtch1,
Mtcl1, Mtdh, Mterf2, Mtfmt, Mtfp1, Mtfr1l, Mtfr2, Mtg1, Mtg2, Mthfd1, Mthfd1-ps1, Mthfd1l, Mthfd2l, Mthfr, Mthfs, Mtif2, Mtif3, Mtm1, Mtmr1, Mtmr10, Mtmr12, Mtmr14, Mtmr2, Mtmr3, Mtmr6,
Mtmr9, Mto1, Mtor, Mtpap, Mtpn, Mtr, Mtres1, Mtrex, Mtrf1, Mtrf1l, Mtrr, Mtss1, Mturn, Mtus1, Mtus2, Mtx1, Mtx2, Mtx3, Mug2, Mul1, Mup4, Mus81, Mustn1, Mvb12a, Mvb12b,
Mvd, Mvk, Mvp, Mx1, Mx2, Mxra7, Mxra8, Myadm, Mybbp1a, Mybphl, Mycbp, Mycbp2, Myct1, Myd88, Mydgf, Myef2, Myg1, Myh10, Myh11, Myh14, Myh7b, Myh8, Myh9-2, Myl1, Myl12b,
Myl4, Myl7, Myl9, Mylk, Myo10, Myo18a, Myo18b, Myo1b, Myo1c, Myo6, Myo9b, Myof, Myom3, Myot, Myoz2, Mypn, Myzap, Mzt1, Mzt2, N4bp1, Naa10, Naa15, Naa16, Naa20, Naa25,
Naa30, Naa35, Naa38, Naa40, Naa50, Naalad2, Nab1, Nabp2, Nacc1, Nadk, Nadk2, Nadsyn1, Nae1, Naga, Nagk, Nans, Nap1l1, Nap1l4, Nap1l5, Napa, Napb, Napepld, Napg, Naprt, Nars1,
Nars2, Nasp, Nat1, Nat10, Nat14, Nat2, Nat8f4, Natd1, Nav1, Naxd, Naxe, Nbas, Nbeal1, Nbeal2, Ncald, Ncam1, Ncbp1, Ncbp2, Ncbp3, Ncdn, Nceh1, Nck1, Nck2, Nckap1, Nckap1l,
Ncln, Ncoa1, Ncoa2, Ncoa5, Ncor1, Ncor2, Ncs1, Ncstn, Ndc1, Ndc80, Nde1, Ndel1, Ndor1, Ndrg1, Ndrg4, Ndst1, Ndufa1, Ndufa11, Ndufa3, Ndufaf1, Ndufaf3, Ndufaf4, Ndufaf5, Ndufaf6, Ndufaf7
